GO term: deSUMOylase activity
Species: Schizosaccharomyces pombe
Database: Gene Ontology annotations
Description: An thiol-dependent isopeptidase activity that cleaves SUMO from a target protein to which it is conjugated.
Identifier: GO:0016929
Synonyms: SUMO-specific isopeptidase activity; SUMO-specific protease activity
Parent terms: is a cysteine-type peptidase activity; is a ubiquitin-like protein peptidase activity
Aspect: molecular function
Evidence codes: EXP inferred from experiment; IBA biological aspect of ancestor; IDA direct assay; IMP mutant phenotype

Genes annotated directly (2):
- ulp1 (SUMO deconjugating enzyme Ulp1): enables, IDA (has input pmt3) PMID:11884512; IDA PMID:24818994; IMP (has input pmt3) PMID:28552615; EXP (occurs in nucleoplasmic side of nuclear pore; part of positive regulation of mitotic recombination-dependent replication fork processing) PMID:38917328; 2 more
- ulp2 (SUMO deconjugating cysteine peptidase Ulp2): enables, IDA (has input tif471; has input pmt3; part of regulation of cytoplasmic translation) PMID:24818994
